Organism: Homo sapiens
Source: Harmonizome dataset GO Molecular Function Annotations 2023
Set type: molecular function
Association: gene-molecular function associations from curated gene annotations
Measurement: association by literature curation

Genes (11):
- ARID5A (AT-rich interaction domain 5A)
- CYP27B1 (cytochrome P450 family 27 subfamily B member 1)
- HMGA1 (high mobility group AT-hook 1)
- MED9 (mediator complex subunit 9)
- NCOA6 (nuclear receptor coactivator 6)
- NR4A2 (nuclear receptor subfamily 4 group A member 2)
- NRIP1 (nuclear receptor interacting protein 1)
- NSD1 (nuclear receptor binding SET domain protein 1)
- PPARG (peroxisome proliferator activated receptor gamma)
- RARG (retinoic acid receptor gamma)
- TACC1 (transforming acidic coiled-coil containing protein 1)

Set: nuclear retinoid X receptor binding
Interacting selectively and non-covalently with a retinoid X receptor. (Gene Ontology, GO_0046965)
Link: http://amigo.geneontology.org/amigo/term/GO:0046965
